# fatty acid elongase activity

Organism: Xenopus laevis
Source: Gene Ontology annotations
Aspect: molecular function
Evidence codes: IEA electronic annotation; ISS sequence or structural similarity

Catalysis of the reaction: a very-long-chain acyl-CoA + H+ + malonyl-CoA = a very-long-chain 3-oxoacyl-CoA + CO2 + CoA. This reaction is the first (condensation) step of the four-step fatty acid elongation cycle in the endoplasmic reticulum that extends fatty acids of C-16 or longer with an additional 2-C unit.

Genes annotated directly (1):
- elovl5.S (ELOVL fatty acid elongase 5 S homeolog): enables, IEA; ISS

Genes annotated directly: enables, IEA (8):
- elovl5.L (ELOVL fatty acid elongase 5 L homeolog)
- elovl1.S (ELOVL fatty acid elongase 1 S homeolog)
- elovl2.S (ELOVL fatty acid elongase 2 S homeolog)
- elovl7.S (ELOVL fatty acid elongase 7 S homeolog)
- elovl7.L (ELOVL fatty acid elongase 7 L homeolog)
- elovl1.L (ELOVL fatty acid elongase 1 L homeolog)
- elovl2.L (ELOVL fatty acid elongase 2 L homeolog)
- elovl4.S (ELOVL fatty acid elongase 4 S homeolog)

Identifier: GO:0009922
Synonyms: elongation of very long chain fatty acids activity; ELOVL; very-long-chain 3-ketoacyl-CoA synthase; very-long-chain 3-oxoacyl-CoA synthase; very-long-chain beta-ketoacyl-CoA synthase
Parent terms: is a acyltransferase activity, transferring groups other than amino-acyl groups
